U12-type catalytic step 2 spliceosome
Sus scrofa, Gene Ontology annotations

A spliceosomal complex that contains the U12, U5 and U6atac snRNPs bound to a splicing intermediate in which the first catalytic cleavage of the 5' splice site has occurred. The precise subunit composition differs significantly from that of the catalytic step 1, or activated, spliceosome, and includes many proteins in addition to those found in the U12, U5 and U6atac snRNPs.

Identifier: GO:0071018
Synonyms: minor catalytic step 2 spliceosome
Parent terms: is a U12-type spliceosomal complex; is a catalytic step 2 spliceosome
Aspect: cellular component
Evidence codes: IBA biological aspect of ancestor; IEA electronic annotation

Genes annotated directly (1):
- RBM48 (RNA binding motif protein 48): part of, IBA; IEA

Genes annotated directly: part of, IEA (28):
SRRM2, GPKOW, CWC15, SNRPF, PHF5A, SCNM1, PPIL2, SF3B2, SF3B6, SNRPE, SF3B5, CRNKL1, CWC22, SF3B3, SNW1, PRPF8, EFTUD2, DHX16, SNRPG, RBMX2, SNRNP40, LOC100624586, SF3B4, BUD13, SRRM1,
CWC27, SNRPD1, SNIP1
